Disease: congenital disorder of glycosylation type IIb
Species: Homo sapiens
Database: Alliance of Genome Resources disease annotations
Description: A congenital disorder of glycosylation type II that has material basis in an autosomal recessive mutation of the MOGS gene on chromosome 2p13.1.
Identifier: DOID:0070254
Synonyms: CDG2B; CDG IIB; CDGIIB; congenital disorder of glycosylation type 2B; glucosidase I deficiency; MOGS-CONGENITAL DISORDER OF GLYCOSYLATION
Parent terms: is a congenital disorder of glycosylation type II; is a autosomal recessive disease
Evidence codes: IAGP association of genotype and phenotype; IEA electronic annotation

Associated genes (1):
- MOGS (mannosyl-oligosaccharide glucosidase): implicated via orthology, IEA based on CWH41 (Sce) | implicated, IAGP
